CTCF GM12866 HG19
Homo sapiens, ChEA3, ENCODE ChIP-seq library

Content: genes bound by the factor in one ENCODE ChIP-seq experiment

Putative targets (1650):
TMC5, CIB2, GYS1, RABGGTA, NFS1, MAP3K12, TOMM20L, PTGR2, SDHD, MRPL17, ARL4A, CT62, UQCRC1, SLC16A14, MDM2, NPPC, METAP1, BLOC1S2, AGAP2-AS1, ARPC3, DMAC2, NIPA2, BPGM, PTPRM, PAK6,
ACADS, ITM2C, CD8A, BDH2, GPRC5B, PXYLP1, OR2L13, VPS36, DECR1, UTP25, IQGAP2, RWDD4, SLC37A3, RPL36A-HNRNPH2, ZNF843, CERKL, GPR156, SAT1, PSMC3IP, IGBP1, ANKH, FNTB, HOMER3, MYH10, WRNIP1,
SELENOT, HSPA2, CASD1, NUP43, RBM10, SCRN2, THAP6, NDUFAB1, ALG13, ZNF398, LYRM7, STYK1, ARHGDIA, EIF1B, B4GALNT1, SLC61A1, SNHG7, ABLIM3, IPO9, TLR10, ADSS2, MACC1, PDRG1, TBC1D25, TTC21B,
WFDC10A, RAB6A, MED12L, CCDC149, CDKN2B-AS1, NAAA, EHD1, RASGEF1C, SNRPD1, PHLDA1, OSBPL7, CHAC2, HPD, RNPEPL1, GATB, ATP1A1, PLEKHJ1, N4BP2, ITPK1, NOL7, MCUB, MAPK14, CARMIL2, NUP160, CRIPT,
ABCA2, NUS1, MAN2B2, COL6A4P1, DPEP3, CILK1, NDUFA8, MAP3K20, ZNF266, GDE1, AGAP2, FHIP2A, PSMB4, TCTN3, C2CD5, TTYH1, CD80, TNR, SLC25A5-AS1, ADPRS, PSMD1, SV2B, COX15, HTT-AS, DENR,
IGF1R, FA2H, STAG2, MREG, SNORD32A, EXOG, SPOCD1, RNF216P1, PCDHGC3, ZNF202, KAT5, INSIG2, ELL, LIN7B, ACOT13, UTP6, SCAMP1, TRIB3, GGT7, QDPR, FBXO43, HEXIM2, OTUD3, TGS1, PDCL3,
PSMD11, MTMR9, YTHDF2, AP2A2, CPNE2, MIR3939, HEATR5A, CKAP2, OAZ1, ZDHHC18, GJC3, STIP1, IZUMO4, SPRYD7, DHX34, TMEM106C, ACOX3, RPP40, SYNRG, AKR1B1, ZNF282, PPP1R14A, ZBBX, DPY19L1, PPIH,
RP9P, INTS1, HINT3, IKBIP, CPEB3, PCDHB10, DENND1B, SLC25A44, RARRES1, ALKBH4, MAP3K14, KCTD12, EDN1, PEG10, SF3A3, GUCY2EP, SDHAP3, IBA57, NOM1, PPARG, BEND3, ANKS6, MOGS, STK4, EID2,
RNF39, ANKRD20A5P, EPN2, ADORA2B, SYNE2, CALB2, TSTD2, ZNF346, CFAP251, NAA20, DNLZ, EIPR1, TOMM6, PYGO2, ACTR3C, SEPTIN7P9, DCUN1D4, MYORG, PEX1, ISOC1, PINK1, ZNF786, EXOSC6, ACKR3, CSK,
POLE, ACAT1, LRRK2, GLTP, DDAH2, NOP10, RND3, EXD1, HASPIN, GEM, SLC9A5, ZNF829, POLR1F, MRPS2, RAD51D, RAB3IP, NRF1, COMMD2, CNNM4, INCA1, GAMT, ODAD4, INKA2, ANKRD2, SYN3,
CPNE3, KCNH1, CCPG1, DPP8, WIPF2, PCDHGB7, RPLP0, NCOA3, HCG11, HS3ST3B1, DAB2, TMEM272, TMED3, FOXN2, TTLL4, ASAP3, GOSR1, PAIP2, S1PR4, KIF9-AS1, RNF123, ATP7A, UBB, DEF6, RCAN2,
CREG2, MIR1322, PRDM1, MAP3K5, SOS1, NHLRC1, GGACT, SMARCD1, IFFO1, UBN1, HM13, RASGRP1, TUBBP5, CYRIB, ITGB3, MOXD1, RAB11A, C1R, TMEM44, VPS37A, KHDC4, PIK3R5, MESTIT1, TIMCC, TRIM14,
MAPK1IP1L, HYCC1, TMEM11, CHD1L, DCLRE1B, CREBBP, KDELR1, PREP, GPR160, TTC33, ATP12A, TMEM219, QRFP, SLC19A1, ITPKC, REEP5, RPL26L1, OMA1, RUSC2, LMBR1L, ATP6V0D1, HIF1AN, TLCD1, LYPD6B, TMEM223,
NKIRAS1, HAAO, DIAPH2, SOAT1, YTHDC2, SLC35B2, SLC60A2, ABHD6, NCOA5, F5, NCKAP1, RPL15, RIMS1, ERLIN2, ZNF593, SNAR-H, SARAF, NPY1R, KAT6B, SFI1, MICAL3, CHDH, PLCB3, RPS3A, CD24,
FZD4, ARHGAP42, MDP1, IFT46, IRAK4, KIAA1191, LMTK2, AQR, MYO1D, ALG5, OVCA2, TADA2B, MMAA, HS1BP3, AADAT, ZC3H14, DET1, ALDH5A1, INPP5D, PARP3, RNF216, CES3, RAB14, LRRC71, GSTP1,
DNMT3A, GALNT16, TUBB4A, TYSND1, PHKB, PRKAA1, MAT2B, BCAT2, DNMBP, RRS1, POLR2J2, NOXA1, CNNM3, UBR2, IFT74, RPRM, ATP10D, CFAP58, MIR1915, SULF2, MELTF-AS1, H3P6, ECD, DYNLT2B, SLC27A2,
KIFAP3, ZC3H10, RNF214, SOCS2, RAB31, JDP2, ZNF783, ZDHHC5, PRPF18, DIRC3, ALDH3A2, ESCO1, NDUFB11, RPS15, EP400, HOOK2, ECI1, RHOT1, PKN1, FBXL13, DRC2, HTR7, CELF1, MAP6D1, KCNIP4,
AZI2, LRIF1, RYBP, NRG2, NDUFA6, ERBB3, ZC4H2, UBE2O, FAM199X, DOC2GP, VPS13A, THUMPD1, IER2, FTSJ3, FAM162A, GRPR, TMBIM4, EIF4EBP3, CYP4V2, NBN, NDUFB7, CASP7, CEP120, HEBP2, LDB1,
VPS13C, PTK2, TLL2, EXD3, PDE4A, SH3RF1, SPG11, ZNF611, BNIP3L, RSF1, FITM2, CT45A1, CA13, ALPL, LINC00240, ANKIB1, CASP3, PKNOX2, NEURL3, RNF150, CNR1, RELT, TIPRL, EIF2D, BECN1,
ABR, PKIG, PCNA, UBAC1, ITGA10, CAPN5, ADGRG3, GATAD1, FBXW5, MAST1, NCEH1, TPH2, PRAME, NDUFA7, POGLUT1, BCRP2, TAF12, CUL5, AGO1, NOCT, BOD1L1, PIK3AP1, RAB12, MIF4GD, OXTR,
MRPS33, DDX47, SLC7A11, PALM3, HYOU1, CCDC7, TOX4, CEP20, AMDHD1, MANEAL, APBB2, LSM11, NEK5, SPATS2, TRIB2, GAB1, CUX1, GPSM2, CTNNA2, KDM3B, MAPK8IP3, TATDN1, SNORD42B, DYNC2H1, NELFA,
MEST, TRAF6, PRICKLE3, ADAM30, FAM149B1, VTI1A, CD82, PABPC4, PDS5A, ITFG1, RPL26, SLC14A2, EARS2, DGKD, GTPBP10, ROMO1, ADAP1, RAPGEF3, ENDOG, MRPL58, MAP3K15, TMEM242, FRS3, SNHG11, PDCD11,
SSNA1, RAB18, NEDD4, MB, INPP4A, PACC1, MIR663A, RPS20, DNM1, SECISBP2L, UCK2, UBE2L6, MSL1, ERMP1, ZNF256, RPL23AP82, FAM50B, SLC25A4, NCKIPSD, CDC42BPG, CCDC69, GTF2E2, MCM3AP-AS1, NOL9, LPIN1,
MOB3B, TMCO6, ACBD5, CREB3L4, HOTAIRM1, RETREG2, GPRIN1, EIF4E2, DERA, TMBIM1, OCRL, TGFBR2, MIR3188, IVNS1ABP, LRRTM3, STARD9, TTC7B, CLUL1, POGLUT3, INSM2, GFM1, TMED8, DCTN1, PMPCB, CEP192,
TLR6, MED4, DDX20, CIAO3, CHRNB1, FXR1, EID2B, INPP5E, CETN4P, ZNF197, ANKRD46, MTG1, CAB39, PDZD9, ZNF140, ATP13A1, ANAPC2, MIR449C, COCH, BAK1, RSBN1L, PTPN18, UBFD1, CHRNA7, CDC73,
MPPE1, STEAP1B, TPD52L1, NIPSNAP2, UBE2Q2P1, NFKBIA, CEP104, POLM, MMP17, FXYD7, FAM47E-STBD1, GRK2, ARL8B, KLHDC2, FAF1, TAB1, PPM1F, KCNK5, SLC16A9, BANK1, MRM1, CORO2A, TNFRSF21, LRIG3, MRPL23,
LRRC59, SUGT1P3, OAF, MICAL1, SYCE3, ALKBH2, B3GLCT, PPP2CB, ERMN, DIP2B, KHK, GHITM, COMMD8, CYP2U1, KDELR3, TMC7, TEN1, PXDC1, EOMES, WDR70, H1-1, ARAP2, KIF20B, SLC39A13, TRAPPC5,
CTSC, PDLIM7, ALOXE3, KCNJ6, CEP57L1, YLPM1, CLDN6, HECTD2, RNF224, AFMID, MOB1B, RPL11, DDX46, CEP135, GUSBP1, TDRD7, NHLRC2, PRKCQ, IFI27L2, SEMA3G, FLNB, GCHFR, ROR2, PANK2, SELPLG,
NAE1, GOLIM4, PRKAG2, FBXO6, SP3, PRKAB2, TRIOBP, SLC19A2, NXPH3, AFF1, CCZ1, ARF4, IWS1, ZNF362, ECHDC2, ANXA7, NUDT17, CASTOR3P, RUBCN, SPATA2L, KRIT1, XPR1, ZNF268, NCOR1, FGFBP2,
ZNF767P, MYEF2, HNRNPUL1, RPS28, GAPVD1, COIL, EPRS1, RWDD3, FGD6, FRG1, LINC00466, PIERCE2, C1RL, NLE1, GPR176, CENPA, FRMD6-AS1, SLC37A2, CARM1, ATG16L1, DCC, WIF1, SLC25A51, ESPL1, GLB1L3,
ANO3, NMT2, H1-4, PPP1R14B, GEMIN7, NFKBIL1, VEZT, PPIL6, NECAP2, MEAF6, CDKN2A, TTC5, PEBP1, RPP14, USP15, SGCE, PPP1R37, WBP2, GUCY1B1, WRAP73, ODAD1, SIDT1, KCNT1, C1QBP, DTD1,
NAPB, SLC35B4, DHTKD1, ZBTB45, SLC29A3, TBX21, PACSIN3, MIPEP, SLC25A22, TOMM22, SNX13, GUK1, ANKRD20A1, DNAJC25-GNG10, PCP4, ULK2, BAG1, YKT6, IRF9, TMOD4, SEC14L1, BLM, RARS1, ARMC5, XTBD1,
MLLT11, YDJC, CBS, TMEM255B, ADAM17, CITED4, ZNF212, MKNK2, TRAM1, IL15RA, TNFRSF10B, GAB2, SDC1, EFHD1, NR4A3, PARD6G, AAAS, LUC7L2, FAM53B, ABCC10, MIR155HG, ZNF589, GABPB2, SGTA, ZC3H7B,
TMEM134, DNAJC25, SMCP, TBK1, LIX1, NBPF10, MIR1281, METTL2A, FANK1, HIBCH, EPB41L2, TMEM150A, OTUD7B, HINT1, INSYN2B, OXR1, ZNF180, RPS4X, SEC23A, NCBP2, DUSP11, ACVR1C, TBPL1, MYBL1, APBA3,
SAMD10, GSTA4, FAM124A, EP300, PPP1CA, ENPP4, RCHY1, CHGB, BCL2L1, FANCI, ZC3H12D, PLPP6, RHOBTB3, TUFM, NEMF, HLCS, MELTF, DPH7, ASB8, KDM1A, CCDC63, POLR2H, C1QL4, PAICS, ENOSF1,
RGS7BP, ZNF525, SNAPC5, SUDS3, AQP3, KYNU, ACBD7, BBS5, PSRC1, KIZ, PPCS, ROM1, NDUFB3, ITPRID2, MIR148A, SNX17, SH3GLB1, HSD17B6, PIN1, ST6GALNAC2, GUSBP4, FABP5, IKZF3, TUBGCP6, LENG1,
TLCD5, RBM17, PCNX1, DYNLT2, ANXA2P2, ZNF502, NFU1, BTBD6, COG2, FLYWCH2, SGPP1, RIDA, CAMK4, PKN2, FXR2, SHMT1, HADHA, LMBRD1, SETDB2, SRSF3, PSMD6, TTC22, REPS1, FLRT3, CPNE4,
FOXA3, IRAK2, PIGF, API5, ACBD6, RBM48, SCARA5, CLU, ARSA, MINDY2, ARMC10, P4HA1, TBX1, TM7SF3, PRKAG1, PDLIM1, FAM66C, ANKRD31, USP2, GDPD1, PCDHGA11, GCH1, MNS1, GEMIN4, CC2D1B,
PCDHGA12, IL10RA, CYP1B1, CCN1, VPS37D, ZNF280C, DENND4B, CD200, PCDHGA9, TMEM41A, AKAP1, TBC1D2B, ASF1A, SLC13A5, AGPS, SRRT, ROR1, CLIP3, MPPED2, RRAGA, RDX, HSDL1, UBE2D1, CDCA8, ZC3H7A,
SLC48A1, PIGC, CTR9, TIGD4, LRRC8C-DT, DOCK6, DNAJC11, PTGER1, CYB5R4, TBC1D9B, FBXO42, RAB1A, CCNT2, DDX18, NR2C1, KRTCAP2, VPS8, HAUS7, CNOT7, MORN5, RERG, PKD2L2, GRIK4, IL6R, HMSD,
STARD10, R3HCC1, DHRS7, DOCK9, NOB1, CAMK2D, ADAM23, SRSF9, TMEM35B, VTI1B, PLVAP, SGPL1, NDUFB10, ERCC6L2-AS1, GALNT14, CELF5, IFT38, ZNF785, EIF1B-AS1, SNRPF, MIR3648-1, ASB6, ANTXR1, BCAS4, TRMT44,
ADAM19, BOLA3-DT, PGD, C2CD4A, POU2F1, ZNF219, TM2D3, POLR2D, CLDN1, ZNF425, NDUFV1, MIR22, MMP11, RPL39L, MIR152, EIF5B, PARM1, MND1, TOR2A, GMPS, ZSCAN12, EDAR, SLC39A1, RMDN1, SMAGP,
ERP29, ABCA15P, WASHC5, FAM131C, ZNF354A, MORF4L2, FAM168A, CENATAC, CDC37L1, CACNG7, EEA1, CAPN1, IRAG1-AS1, CAMLG, MARCHF5, SLC25A37, RBM34, MRPL20, SLC17A9, FAM225B, UBE3D, RUFY2, TNFRSF11A, VPS13D, FAM225A,
SLC25A48, TRAPPC6A, MTHFD1L, EEF1A2, ZNF341, ANKRD6, ZDHHC1, NLRX1, METTL5, PTPRE, MAP2, MED17, CADM1, HSPA4L, PARL, MLNR, ZNF22, ERCC6, NDUFAF4, FSD1L, MAPK1, KLHL2, SH3GL1, LIN9, LIMA1,
MIR330, LRWD1, AGFG1, PRPF40B, USP4, RTN4R, LINC00235, EI24, POMT2, CCDC142, PPAT, ZNF815P, GNPTAB, TMEM145, TMEM65, FAM8A1, CRACR2A, MTDH, PRELID1, TMEM164, IL1RAP, CCDC144BP, CILP, TMX4, HADHB,
RNF141, SMARCC2, METTL2B, JADE1, POLR2J3, FXN, CORO1C, CBR4, SORL1, SPR, ANKRD63, NDUFB9, GAA, CABP1, THYN1, STAM2, NID1, RUFY4, SYS1-DBNDD2, TTC13, ADCK5, FAM171B, GOLPH3, BCAR3, MCFD2,
PLXNB3, GATA6, KCTD18, ANTKMT, GALT, POLR2C, PAH, FGF9, ACCS, SLC9A8, SCAF8, ID2, ZNF507, AARS2, ZC3H13, ABHD8, LPGAT1, RPL5, MYO18A, MAPT, POLR2J4, SYS1, TMEM221, ZNF559-ZNF177, NTHL1,
ETS2, CNIH1, CDIPT, F13A1, ZNF114, PARP1, ATXN7L1, TMC4, GSTZ1, SLC6A17, ZNF594, PAK1, ABCD4, SNRPE, CT45A6, NMUR1, SKA3, SVIL, NOL11, POLR3A, MED25, SAAL1, PXK, CRLF3, ARL2,
CCDC83, ANKRD52, ATP6V0B, NABP2, LAMTOR1, EMC9, TSFM, MZT2B, NDRG3, DBNDD1, RHBDD1, FBXO4, PUS7L, GNAS, MARCHF3, CGB1, FBXO7, CEBPA, BRD7, ELAPOR2, NIP7, SNHG20, NSMCE4A, NAA80, CD274,
HSD17B11, CISD3, WNK1, GRIN2C, SSBP1, COL8A2, EMID1, F2R, SNX7, MDC1, THAP2, CERCAM, PIGO, COMTD1, ZDHHC6, MRPL34, DHRS13, CCDC59, ZBED11, PCGF5, PRDM4, TPGS2, CPSF1, MTMR6, PTPRU,
SERPINB9, ZNF761, EEF2K, AXIN1, HDDC3, EXT2, TEN1-CDK3, ATOX1, MZT2A, FUCA1, SLC25A15, RERE, HNRNPLL, FAM66B, PFKFB2, ZNF607, NAT10, PTP4A2, PRPF6, EIF2B4, TMEM184A, ISM1, RNF7, BIRC2, THAP3,
ELOVL7, GRK4, ZNF746, MIEN1, PGAP3, IL6ST, ATP6V1D, YME1L1, VPS37C, RSL24D1, RAB2B, COQ10A, NOC3L, TEX261, NSG2, IARS1, SLC25A38, PNPLA4, CREM, STAG1, COG6, PTPRK, TP53, ATP6V1G2, ALKBH5,
GYG1, ZNF772, TUBB2A, SNHG12, MAU2, WWOX, GUCY1B2, POLR3E, MIR4697, HSBP1L1, CATSPERD, CPE, AP4B1, PPP1CB, SPOCK1, STEAP2, RAB24, RNF146, EIF3G, NOP14, PPIF, SLAIN2, SRSF4, ATMIN, SCAF11,
KCNJ11, FADS1, ADAMTSL5, CHD9, TUBGCP5, DNM1L, CLCF1, FNDC1, ST3GAL5, TXNRD1, RGS9, TRIM52, CAD, TK1, PSD3, DAGLA, INPP5F, SP140, SNORA17A, CCR1, SPATA20, USPL1, TESK2, BOLL, GDF15,
RPL36A, RINT1, SCARNA2, TBC1D10B, DOCK10, PARP2, CEBPB, ZNF568, SLC36A1, SCAP, VIRMA, RBM45, CREB1, ZNF554, SRRM3, PPT1, ZBTB39, PDGFD, SAE1, SNX19, RPGR, HBQ1, UBXN4, FLT3LG, ZNF641,
INO80D, GPCPD1, NMU, OGFRL1, HTR1E, NTRK2, AANAT, FAM114A2, MAML2, SPEF2, MARCHF7, DEF8, ZCCHC4, COG8, WDR41, ZNHIT6, ITGAV, TMEM18, PRKCG, MIR31HG, FASN, SCO2, TMEM68, CAB39L, MTERF1,
TRAPPC11, PRSS30P, ZFYVE19, KAT2B, CLOCK, PRDX5, ABCA17P, SNAI3-AS1, HACL1, ATAD2B, HYAL3, CTPS1, PDSS2, PRR7, IL12A, IRF1, SGCZ, RP9, LMO1, KCTD6, MYH7B, SCN3A, ALCAM, B4GALT5, DDOST,
ULK3, FAM3C, ASNSD1, FRMD4B, PPM1N, FYN, FAM171A2, LIMK2, WDR33, FRA10AC1, GGNBP1, PLCG2, TCL1A, TLE3, MRPL39, ZNF205-AS1, CDC42SE1, CCBE1, ECE2, GALNT4, PTGS2, HMX2, ENTREP3, HSD3B7, NEXMIF,
HNRNPU, ARIH2, CLTB, FOXB1, NSMCE2, SRXN1, ITGA1, TMT1B, AP4E1, THOC2, CCND1, CSPP1, AMFR, DONSON, RHOC, ATG16L2, KLHL27, RCC2, SGSM3, CHMP5, ZFAND2B, ZNF555, TPST1, SRM, FCHO2,
RBM19, TIMM8B, GP1BB, BNIP1, TRA2B, RPIA, RSAD1, CAPZA2, MUS81, PKN3, STEAP1, PPA2, BIRC3, VPS4A, MIR100HG, HS3ST1, KIF21A, PFDN4, EEF1AKMT2, PPP1R7, TPPP3, CCZ1B, BICRA, EHD2, FAM161B,
RGPD8, C2CD3, NCOA4, ANKRD44, ACTL8, MIR130A, MAP3K10, ZGPAT, SNX10, PCCB, BRAT1, EML5, MS4A15, LPAR1, TMSB10, CCDC6, CYB561D1, NCKAP1L, ATN1, PPP6C, SRGAP3, IFI35, ZNF765, SYPL1, GLIPR1L2,
KRI1, RPL38, RGMB, MYSM1, KIAA1328, CRBN, TBC1D4, SLC37A4, RFXAP, RNF144A, RHOT2, MRPL38, TAMM41, PELI2, ARSK, MCM6, DFFB, PRSS50, ARHGAP22, MIR4683, POLR3B, UGP2, FYTTD1, PHAX, NSMAF,
ATP5ME, CDC123, LRRC20, RPL36, SEPTIN2, TMEM179B, RBM15B, ISG20, TP53I11, FBXO34, RBM47, TIMP2, HEXB, PCDHGA2, CBLN2, JAK2, CRYBB2P1, ANK3, DYNLL1, TRMT2A, MIS18BP1, TRPC4AP, RAMP2, EXTL3, ARHGAP24,
CDK17, SPECC1, ODAD3, LRRC36, FCSK, USP25, STOML1, CENPF, ZNF674, CDS2, LAMC1, TIPARP-AS1, NADK2, LXN, RRP1, ANP32B, HYCC2, TSLIG3C, XYLB, LIN7C, TMEM131L, NDRG1, PRCD, GCLM, DTWD2,
GRAMD1C, FIBP, SLC35A1, PRR16, CENPV, TRIM47, RALGAPA1, UBE2N, BACE2, SND1, RPL10A, FAM133B, RNLS, OSBPL6, ACSL1, ALG10, CLGN, HIC1, SLC31A2, HAUS6, MAP4K5, DOP1A, ZNF638, FAF2, UBASH3B,
CATSPERG, ARV1, ZBTB33, DAPK1, THAP8, DENND6B, TAF1C, SPAST, SEC62, TRAF1, PBLD, ARL2-SNX15, TWSG1, UNC5B, PDS5B, ABHD3, SIRT4, ANKRD18DP, EML1, BOLA3, MCIDAS, POU5F2, CNOT9, GOT2, DUSP12
